# release of sequestered calcium ion into cytosol

Organism: Arabidopsis thaliana
Source: Gene Ontology annotations
Aspect: biological process
Evidence codes: IBA biological aspect of ancestor

The process in which calcium ions sequestered in the endoplasmic reticulum, Golgi apparatus or mitochondria are released into the cytosolic compartment.

Genes annotated directly: involved in, IBA (8):
- PLC1 (phospholipase C1)
- AT2G40116 (Phosphoinositide-specific phospholipase C family protein)
- PLC5 (phosphatidylinositol-speciwc phospholipase C5)
- PLC4 (phosphatidylinositol-speciwc phospholipase C4)
- PLC8 (phosphatidylinositol-speciwc phospholipase C8)
- AT3G55940 (Phosphoinositide-specific phospholipase C family protein)
- PLC2 (phospholipase C 2)
- PLC9 (phosphatidylinositol-speciwc phospholipase C9)

Identifier: GO:0051209
Synonyms: cytosolic release of sequestered calcium ion (Ca2+); cytosolic release of stored calcium ion (Ca2+); release of stored calcium ion (Ca2+) into cytosol
Parent terms: is a calcium ion transmembrane import into cytosol
